Organism: Homo sapiens
Source: ChEA3, Enrichr query co-occurrence library
Content: the 300 genes that most often appear with the factor in gene lists submitted for enrichment analysis

Co-occurring genes (298):
NCOA3, EGR1, POLR1B, PMAIP1, HOOK2, PDPK1, AURKB, DDX21, LCOR, PXDN, CHEK2, BHLHE40, INSL6, LRIG1, MELTF, DHX15, POLR1G, FEM1C, MCM4, ZNF431, NOP58, SRCAP, MYC, DDIT4, ZNF562,
ATAD5, HELLS, COLEC11, THBS1, SINHCAF, MKI67, DDR2, RRP1B, WDR43, ZFP36L2, CENPF, TRAF3, SRSF7, ZNF426, TOP2A, EPRS1, ERRFI1, ADM, HOOK1, MRPS12, MDM4, PAICS, SLC38A1, DHX33, ZNF107,
FGFR1, TAF1D, TAOK1, NOP56, LRP8, RRM2, PUS7, URB2, SGK1, CHAF1A, ELK4, LDLR, GNPDA1, GTPBP4, CKS2, ZNF195, KNL1, SLC7A1, CDK6, PHLDA1, HMGCS1, U2SURP, HNRNPU, NASP, PRIM1,
LMNB1, PAK1IP1, NOLC1, SLC39A10, PRKCSH, COASY, ILF3, NUFIP2, AGO2, KIF20B, TWNK, E2F3, CHD6, RCC2, CDC25A, POLR2D, PKN1, SERPINB8, GDF15, RRS1, XRCC2, LYAR, AMD1, TMPO, HEATR1,
NUP155, GRPEL2, TXLNG, ZNF267, LBR, BRCA2, STC2, USP36, PNN, MTHFD1, RSL1D1, HMGA1, FANCA, FHL2, SLC16A1, PRKDC, CCNJ, SLC7A5, SLC4A7, MSH2, DMTF1, DUSP5, EXOSC2, BUB1, KIF2C,
NOL9, G3BP1, MTX3, TFRC, SETX, CDCA7, PPRC1, KIF11, PUS1, JUN, OSER1, TNPO1, DLGAP5, KIF14, CHML, MDN1, AEN, SLC38A2, PHIP, MYBBP1A, SRSF1, ZNF614, TFAM, XPO1, GPATCH4,
KLF6, CHD1, YOD1, QSER1, MTF2, SNRPA1, BEND3, JARID2, GNL3, ZNF616, ZNF141, ECT2, FZD9, MTHFD2, POPDC1, NUP153, NSUN2, CELSR1, LONP1, NOC3L, ZNF92, DST, MLF2, BMAL2, MRPS7,
FASN, HIF1A, ZNF138, ZNF721, MCM3, AHCTF1, NAA15, CCN1, UGCG, CDC7, CEBPZ, MATR3, ZNF101, CDKN1A, NAA25, HSPH1, DNMT1, BCLAF1, PFAS, GJD3, WDR4, ZNF480, ZNF680, SET, SERBP1,
DUSP6, PRP4K, ZNF507, PRRC2C, GTF3C4, CSE1L, SKIL, MACF1, CHD9, UTP20, LARS1, ZNF91, ENAH, CISD2, BTAF1, ZNF551, ABL2, CHD7, HMGB2, ANTXR1, ZNF678, ZNF708, GINS1, PHC3, SMC4,
KNTC1, HOOK3, OTUD4, HMGA2, PAWR, DEK, POLR3G, LARP4, ZNF281, ZNF146, ZNF460, AHNAK, CCN2, MARS2, EZH2, TRMT1, GEMIN5, ENC1, MSH6, RESF1, IPO5, BUB1B, MGAM, FABP5P1, MYSM1,
SLC2A3, CHEK1, XPOT, B3GNT2, SOX4, PPIF, POLR1C, ZNF714, RRP15, PLK1, PIM2, DEPDC1B, PLK2, ZNF529, PPP1R15A, PTMA, CCND1, JMJD1C, TRA2B, ABCB1, WDR74, ZNF217, ASPM, FLVCR1, NUP35,
CENPE, ID3, SLC1A5, GAN, POLR1F, FOS, EIF4A2, ATP13A3, MAD2L1, MAT2A, E2F7, CCT2, UPP1, HOMER1, XPO4, HNRNPA1, HSP90AB1, VEGFA, TBL1XR1, RPF2, MCM6, IVNS1ABP, ARL5B

Transcription factor: ZNF121 (zinc finger protein 121)
